Organism: Homo sapiens
Source: DisGeNET, all sources
Class: Disease or Syndrome

Score below 0.1, mostly text-mined (23):
- ACE (angiotensin I converting enzyme)
- AGER (advanced glycosylation end-product specific receptor)
- APOE (apolipoprotein E)
- AKR1B1 (aldo-keto reductase family 1 member B)
- APOC3 (apolipoprotein C3)
- APOH (apolipoprotein H)
- CPB2 (carboxypeptidase B2)
- FGB (fibrinogen beta chain)
- GCG (glucagon)
- GCH1 (GTP cyclohydrolase 1)
- GLA (galactosidase alpha)
- INPP5D (inositol polyphosphate-5-phosphatase D)
- ITGA2B (integrin subunit alpha 2b)
- SERPINE1 (serpin family E member 1)
- PON1 (paraoxonase 1)
- PSMD9 (proteasome 26S subunit, non-ATPase 9)
- REN (renin)
- HNF1A (HNF1 homeobox A)
- VEGFA (vascular endothelial growth factor A)
- SOCS1 (suppressor of cytokine signaling 1)
- KL (klotho)
- GDF15 (growth differentiation factor 15)
- NOX1 (NADPH oxidase 1)

Disease: Macrovascular disease
UMLS: C2609253
